Gene list: 17148579-TableS2
Species: Homo sapiens
Database: Harmonizome dataset GeneSigDB Published Gene Signatures
Study: PMID:17148579
Link: http://genesigdb.org/genesigdb/signaturedetail.jsp?signatureId=17148579-TableS2
Set type: PubMedID
Association: gene-PubMedID associations by PubMedID of publication reporting gene signature
Measurement: association by data aggregation

Genes (11):
- ABI1 (abl interactor 1)
- RERG (RAS like estrogen regulated growth inhibitor)
- BRCA1 (BRCA1 DNA repair associated)
- GHRHR (growth hormone releasing hormone receptor)
- RND1 (Rho family GTPase 1)
- TGFB2 (transforming growth factor beta 2)
- VIPR1 (vasoactive intestinal peptide receptor 1)
- CYP3A5 (cytochrome P450 family 3 subfamily A member 5)
- PMP22 (peripheral myelin protein 22)
- RUNX1 (RUNX family transcription factor 1)
- HSD17B3 (hydroxysteroid 17-beta dehydrogenase 3)
